Organism: Homo sapiens
Source: Harmonizome dataset GeneRIF Biological Term Annotations
Set type: biological term
Association: gene-biological term associations from literature-supported statements describing functions of genes
Measurement: association by literature curation

Genes (128):
ABCB1 ABCC6 ADRB2 AKT1 ALOX5 APOA1 APOC3 APP AQP1 ATP7B BRCA1 CACNA1D CASP8 CASP9 CBX5 CDCA8 CHCHD4 COLQ CREBBP CSF1 CXCL12 CYP1B1 DAXX DES DEXI
DNA2 DPP4 DSG1 EFEMP2 EGFR ERBB2 F2 F8 FADD FHL1 FOXP3 FTH1 G6PD GALC GDF6 GHRL GLUD1 GP1BA GPR143 GRB7 GUCY2D GZMB HLA-DPB1 IL18 IL31
IL34 JAK1 JAK3 JUN KLF2 KLK1 KLK3 KLRK1 LGALS8 LIN28A MAPK1 MAPK3 MAPK8 MCL1 MIR1297 MIR511 MMP1 MMP14 MMP2 MMP3 MMP9 MTOR MUC1 NEDD8 NEWENTRY
NGF PADI4 PAK1 PAX9 PGM3 PIGR PINK1 PLA2G2A PLG PNMT POLB PPP1R10 PPP6C PRKACA PRL PRNP PRPF31 PTH PTPN11 RAB11A RAPGEF3 RELA RGS9 RHEB RHO
RNASE1 SCN1A SCN5A SEMG1 SHC1 SLC14A1 SLC2A1 SMAD1 SMN2 SNCA SRC STAT3 TERT TET1 TGFB1 TIMP2 TNFAIP3 TNFRSF12A TNFSF12 TP53 TP73 TPI1 TPM1 TRAPPC2 TRIB2
TRPV1 TTC21B VEGFA

Set: illustrate
